increased susceptibility to autoimmune diabetes
Mus musculus (genes given as human orthologs), Harmonizome dataset MPO Gene-Phenotype Associations

greater likelihood that an organism will develop inflammatory pancreatic disease resulting from the body attacking and destroying the insulin-producing beta islet cells of the pancreas (Mammalian Phenotype Ontology, MP_0004803)

Link: http://www.informatics.jax.org/searches/Phat.cgi?id=MP:0004803
Set type: phenotype
Association: gene-phenotype associations from phenotyping studies of knockout mice
Measurement: association by various assays depending on phenotype

Genes (16):
- IGHM (immunoglobulin heavy constant mu)
- LEPR (leptin receptor)
- E2F1 (E2F transcription factor 1)
- TNFSF10 (TNF superfamily member 10)
- CD86 (CD86 molecule)
- VTCN1 (V-set domain containing T cell activation inhibitor 1)
- PDCD1LG2 (programmed cell death 1 ligand 2)
- PTPRN (protein tyrosine phosphatase receptor type N)
- IL2 (interleukin 2)
- CD274 (CD274 molecule)
- CD38 (CD38 molecule)
- TLR5 (toll like receptor 5)
- AIRE (autoimmune regulator)
- VDR (vitamin D receptor)
- INS (insulin)
- CD28 (CD28 molecule)
